increased susceptibility to diet-induced obesity
Mus musculus, Mouse Genome Informatics, Mammalian Phenotype annotations of single-gene genotypes

more likely to become excessively overweight or to increase fat in the subcutaneous connective tissue as a result of consuming a diet geared to increase body fat

Identifier: MP:0005658
Synonyms: decreased resistance to diet-induced obesity
Parent terms: is a decreased energy expenditure; is a increased susceptibility to weight gain

Genes whose perturbation gives this phenotype (81):
- Prdx5 (peroxiredoxin 5): Prdx5<tm1Dsle>/Prdx5<tm1Dsle> PMID:29777756
- Serpina3c (serine (or cysteine) peptidase inhibitor, clade A, member 3C): Serpina3c<em1Smoc>/Serpina3c<em1Smoc> PMID:35436587
- Npy5r (neuropeptide Y receptor Y5): Npy5r<tm1Aka>/Npy5r<tm1Aka> PMID:16636293
- Ncor2 (nuclear receptor co-repressor 2): Ncor2<Gt(RRM275)Byg>/Ncor2<+> PMID:20371609
- Adipoq (adiponectin, C1Q and collagen domain containing): Adipoq<tm1Ish>/Adipoq<tm1Ish> PMID:12860835
- Wdr13 (WD repeat domain 13): Wdr13<tm1Kuma>/Y PMID:22715406
- Akr1b7 (aldo-keto reductase family 1, member B7): Akr1b7<tm1.1Anm>/Akr1b7<tm1.1Anm> PMID:22851578
- C2cd5 (C2 calcium-dependent domain containing 5): C2cd5<Gt(IST12020E4)Tigm>/C2cd5<Gt(IST12020E4)Tigm> PMID:29378832
- Gt(ROSA)26Sor (gene trap ROSA 26, Philippe Soriano): Gt(ROSA)26Sor<tm1.1(CAG-Fto)Rdc>/Gt(ROSA)26Sor<tm1.1(CAG-Fto)Rdc> PMID:21076408; Gt(ROSA)26Sor<tm1.1(CAG-Fto)Rdc>/Gt(ROSA)26Sor<+> PMID:21076408
- Tmem18 (transmembrane protein 18): Tmem18<tm1a(EUCOMM)Wtsi>/Tmem18<tm1a(EUCOMM)Wtsi> PMID:28811369
- Pon3 (paraoxonase 3): Pon3<tm1Dmsh>/Pon3<tm1Dmsh> PMID:25477283
- Cartpt (CART prepropeptide): Cartpt<tm1Hmh>/Cartpt<tm1Hmh> PMID:11564703; Cartpt<tm1Hmh>/Cartpt<+> PMID:11564703
- hlb52: hlb52/hlb52
- Leap2 (liver-expressed antimicrobial peptide 2): Leap2<em1Jmz>/Leap2<em1Jmz> PMID:34428557
- Rapgef3 (Rap guanine nucleotide exchange factor (GEF) 3): Rapgef3<tm1Skc>/Rapgef3<tm1Skc> PMID:23825225
- Ccl2 (C-C motif chemokine ligand 2): Ccl2<tm1Rol>/Ccl2<tm1Rol> PMID:17473219
- Gpr26 (G protein-coupled receptor 26): Gpr26<tm1Yugs>/Gpr26<tm1Yugs> PMID:22815809
- Bco1 (beta-carotene oxygenase 1): Bco1<tm1Dnp>/Bco1<tm1Dnp> PMID:17855355
- Npffr2 (neuropeptide FF receptor 2): Npffr2<tm1.1Hhzg>/Npffr2<tm1.1Hhzg> PMID:30413707
- Atp5if1 (ATP synthase inhibitory factor subunit 1): Atp5if1<em1Jpy>/Atp5if1<em1Jpy> PMID:34221868
- Ank2 (ankyrin 2, brain): Ank2<tm2.1Bnt>/Ank2<tm2.1Bnt> PMID:26168218; Ank2<tm3.1Bnt>/Ank2<tm3.1Bnt> PMID:26168218
- Pcsk1 (proprotein convertase subtilisin/kexin type 1): Pcsk1<tm1Mbi>/Pcsk1<+> PMID:17490633
- Bbs12 (Bardet-Biedl syndrome 12): Bbs12<tm1.1Vmar>/Bbs12<tm1.1Vmar> PMID:22958920
- hlb349A: hlb349A/hlb349A
- Dip2a (disco interacting protein 2 homolog A): Dip2a<tm2a(KOMP)Wtsi>/Dip2a<tm2a(KOMP)Wtsi> PMID:33184751
- Nmur2 (neuromedin U receptor 2): Nmur2<tm1.1Eege>/Nmur2<tm1.1Eege> PMID:19584200
- Sim1 (single-minded family bHLH transcription factor 1): Sim1<tm1.1Az>/Sim1<+> PMID:14982752
- Adra1b (adrenergic receptor, alpha 1b): Adra1b<tm1Cta>/Adra1b<tm1Cta> PMID:14581480
- Kdm3a (lysine (K)-specific demethylase 3A): Kdm3a<tm1.1Yzha>/Kdm3a<tm1.1Yzha> PMID:19194461
- Cbl (Cbl proto-oncogene): Cbl<tm1Ddlb>/Cbl<+> PMID:17130487
- Fhip2b (FHF complex subunit HOOK interacting protein 2B): Fhip2b<em1Wwan>/Fhip2b<em1Wwan> PMID:32289885
- Mc4r (melanocortin 4 receptor): Mc4r<tm1Dhu>/Mc4r<tm1Dhu> PMID:11369941; Mc4r<tm1Lowl>/Mc4r<tm1Lowl> PMID:21906580; Mc4r<tm1Matsu>/Mc4r<tm1Matsu> PMID:31990961
- Vcp (valosin containing protein): Vcp<em1Kene>/Vcp<+> PMID:35430252
- Lepr (leptin receptor): Lepr<tm3.1Yli>/Lepr<tm3.1Yli> PMID:20086094; Lepr<db>/Lepr<db> PMID:22118645
- Alkbh7 (alkB homolog 7): Alkbh7<tm1.1Klng>/Alkbh7<tm1.1Klng> PMID:23572141
- Trp53inp1 (transformation related protein 53 inducible nuclear protein 1): Trp53inp1<tm1Acar>/Trp53inp1<tm1Acar> PMID:25828351
- C1ql4 (complement component 1, q subcomponent-like 4): C1ql4<tm1Lex>/C1ql4<tm1Lex> PMID:35579659
- Prkab2 (protein kinase, AMP-activated, beta 2 non-catalytic subunit): Prkab2<tm1.1Grst>/Prkab2<tm1.1Grst> PMID:20855892
- Gfral (GDNF family receptor alpha like): Gfral<tm1Lex>/Gfral<tm1Lex> PMID:28953886
- Mmp19 (matrix metallopeptidase 19): Mmp19<tm1Amp>/Mmp19<tm1Amp> PMID:15169894
- Mir10b (microRNA 10b): Mir10b<em1Rosay>/Mir10b<em1Rosay> PMID:37723933
- Becn2 (beclin 2): Becn2<tm1.1Blev>/Becn2<+> PMID:23954414
- Nlrp3 (NLR family, pyrin domain containing 3): Nlrp3<tm1Bhk>/Nlrp3<tm1Bhk> PMID:28939830
- Tlr5 (toll-like receptor 5): Tlr5<tm1Flv>/Tlr5<tm1Flv> PMID:20203013
- Osmr (oncostatin M receptor): Osmr<tm1Mtan>/Osmr<tm1Mtan> PMID:24695736
- Slc30a8 (solute carrier family 30 (zinc transporter), member 8): Slc30a8<tm1.1Geno>/Slc30a8<tm1.1Geno> PMID:19706465
- 2010003K11Rik (RIKEN cDNA 2010003K11 gene): 2010003K11Rik<em1Cya>/2010003K11Rik<em1Cya> PMID:35093589
- Pik3c2g (phosphatidylinositol-4-phosphate 3-kinase catalytic subunit type 2 gamma): Pik3c2g<tm1Ehi>/Pik3c2g<tm1Ehi> PMID:26100075
- Lcn2 (lipocalin 2): Lcn2<tm1Aade>/Lcn2<tm1Aade> PMID:20332347
- Fto (FTO alpha-ketoglutarate dependent dioxygenase): Fto<tm1.3Pzg>/Fto<tm1.3Pzg> PMID:21103374; Fto<tm1.2Pzg>/Fto<tm1.2Pzg> PMID:21103374
- Cyp4x1 (cytochrome P450, family 4, subfamily x, polypeptide 1): Cyp4x1<tm1.1Beld>/Cyp4x1<tm1.1Beld> PMID:29227996
- Pnliprp1 (pancreatic lipase related protein 1): Pnliprp1<tm1Smoc>/Pnliprp1<tm1Smoc> PMID:21115337
- Sirt3 (sirtuin 3): Sirt3<tm1.1Fwa>/Sirt3<tm1.1Fwa> PMID:21856199
- Ctf1 (cardiotrophin 1): Ctf1<tm1Msd>/Ctf1<tm1Msd> PMID:21803294
- Foxo1 (forkhead box O1): Foxo1<tm2.1Dac>/Foxo1<tm2.1Dac> PMID:22055502
- Htr2c (5-hydroxytryptamine (serotonin) receptor 2C): Htr2c<tm1Jul>/Y PMID:9771748; Htr2c<tm1Jke>/Y PMID:19038216
- Pomc (pro-opiomelanocortin-alpha): Pomc<tm2Ute>/Pomc<tm2Ute> PMID:10470087; Pomc<tm1Sora>/Pomc<tm1Sora> PMID:15070780; Pomc<tm1Sora>/Pomc<+> PMID:15070780
- Scg3 (secretogranin III): Scg3<Gt(VICTR20)13Lex>/Scg3<Gt(VICTR20)13Lex> PMID:29281094
- Ppara (peroxisome proliferator activated receptor alpha): Ppara<tm1Gonz>/Ppara<tm1Gonz> PMID:16054054
- Sln (sarcolipin): Sln<tm1Peri>/Sln<tm1Peri> PMID:22961106
- Igf2bp2 (insulin-like growth factor 2 mRNA binding protein 2): Igf2bp2<tm1Mini>/Igf2bp2<tm1Mini> PMID:25863250
- Fndc5 (fibronectin type III domain containing 5): Fndc5<em21Gpt>/Fndc5<em21Gpt> PMID:27504012
- Ddit3 (DNA-damage inducible transcript 3): Ddit3<tm2.1Dron>/Ddit3<tm2.1Dron> PMID:24662293
- Prlh (prolactin releasing hormone): Prlh<tm1Taon>/Prlh<tm1Taon> PMID:19033670; Prlh<tm2Smln>/Prlh<tm2Smln> PMID:25176149
- Clock (clock circadian regulator): Clock<m1Jt>/Clock<m1Jt> PMID:15845877
- Apoc3 (apolipoprotein C-III): Apoc3<tm1Unc>/Apoc3<tm1Unc> PMID:15734841
- Oma1 (OMA1 zinc metallopeptidase): Oma1<tm1Otin>/Oma1<tm1Otin> PMID:22433842
- Ccar2 (cell cycle activator and apoptosis regulator 2): Ccar2<tm1Dac>/Ccar2<tm1Dac> PMID:26074075
- Gpr101 (G protein-coupled receptor 101): Gpr101<em7036Tac>/Y
- Snap25 (synaptosomal-associated protein 25): Snap25<tm1.1Bark>/Snap25<tm1.1Bark> PMID:26195742
- Letmd1 (LETM1 domain containing 1): Letmd1<em1Mbp>/Letmd1<em1Mbp> PMID:34910916
- Aida (axin interactor, dorsalization associated): Aida<tm1.1Scli>/Aida<tm1.1Scli> PMID:29617643
- Ptgs2 (prostaglandin-endoperoxide synthase 2): Ptgs2<tm1Unc>/Ptgs2<+> PMID:11444591
- Tnf (tumor necrosis factor): Lta/Tnf<tm1Eug>/Lta/Tnf<tm1Eug> PMID:16406654
- Npbwr1 (neuropeptides B/W receptor 1): Npbwr1<tm1Rck>/Npbwr1<tm1Rck> PMID:12925742
- Npy6r (neuropeptide Y receptor Y6): Npy6r<tm1Hhzg>/Npy6r<tm1Hhzg> PMID:24411939
- Fabp2 (fatty acid binding protein 2, intestinal): Fabp2<tm1Mto>/Fabp2<tm1Mto> PMID:11023988
- Lep (leptin): Lep<ob>/Lep<ob> PMID:22118645
- Lta (lymphotoxin A): Lta/Tnf<tm1Eug>/Lta/Tnf<tm1Eug> PMID:16406654
- Mc3r (melanocortin 3 receptor): Mc3r<tm1Lvp>/Mc3r<tm1Lvp> PMID:10973258; Mc3r<tm1Butl>/Mc3r<tm1Butl> PMID:21984834
- Ffar4 (free fatty acid receptor 4): Ffar4<tm1Gdds>/Ffar4<tm1Gdds> PMID:22343897
